# absent intervertebral disk

Organism: Mus musculus
Source: Mouse Genome Informatics, Mammalian Phenotype annotations of single-gene genotypes

absence of the cartilaginous and gelatinous structure found between vertebrae

Genes whose perturbation gives this phenotype (9):
- Scs: Scs/+
- Gli2 (GLI-Kruppel family member GLI2): Gli2<tm1Alj>/Gli2<tm1Alj> PMID:9006072
- Etl4 (enhancer trap locus 4): Etl4<Gt(pU8)80211Imeg>/Etl4<Gt(pU8)80211Imeg> PMID:16204209
- Flnb (filamin, beta): Flnb<Gt(BGB085)Byg>/Flnb<Gt(BGB085)Byg> PMID:17360453
- Tbx18 (T-box18): Tbx18<tm1.1Mwmy>/Tbx18<tm1.1Mwmy> PMID:24016759
- Col2a1 (collagen, type II, alpha 1): Col2a1<tm1Prc>/Col2a1<tm1Prc> PMID:9832566; Col2a1<tm1Prc>/Col2a1<tm1Prc> PMID:11680679
- Mesp2 (mesoderm posterior 2): Mesp2<tm1Ysa>/Mesp2<tm1Ysa> PMID:9242490
- Nkx3-2 (NK3 homeobox 2): Nkx3-2<tm1Bobh>/Nkx3-2<tm1Bobh> PMID:10449756; Nkx3-2<tm1Tno>/Nkx3-2<tm1Tno> PMID:10886375
- Pax1 (paired box 1): Pax1<Un-s>/Pax1<Un-s> PMID:8187635; Pax1<un-i>/Pax1<un-i> PMID:16093716; Pax1<un-ex>/Pax1<un-ex> PMID:7875377; 2 more

Identifier: MP:0004683
Synonyms: absent intervertebral disc
Parent terms: is a abnormal intervertebral disk morphology
